# Daoy

Organism: Homo sapiens
Source: Enrichr library DepMap WG CRISPR Screens Broad CellLines 2019
Set type: genes whose CRISPR knockout reduces the fitness of a cancer cell line
Resource: https://depmap.org/

Genes (300):
AAAS, ABHD17A, ACD, ACLY, ACOT12, ACTG1, ACTR3, ACTR5, ANKRD11, ANKS6, APC, ARID3A, ARMC5, ARMC6, ARPC2, ASF1B, ASNS, ATG9A, ATP13A1, ATP5F1A, ATP5MC1, ATP5MG, ATP5PB, ATP6V0D1, BAZ1B,
BBLN, BICDL2, BOLA2, BRAP, BRAT1, BRD2, BRD8, BRPF1, BTAF1, C16orf86, C3orf38, CAB39, CAPRIN1, CBFB, CCDC137, CCDC144NL, CCDC43, CCP110, CDK12, CEBPA, CENPP, CENPU, CEP135, CEP55, CEP68,
CFAP410, CHTF18, CHTOP, CIP2A, CIT, CLK2, CMIP, COG6, COPRS, COQ5, COX11, COX18, CPAP, CTBP2, CTU1, CWC25, CYFIP1, DAXX, DDN, DDX19B, DHX30, DIDO1, DNAJB6, DNAJC13, DPF2,
DPH1, DPPA2, DPPA5, DROSHA, DSCC1, DTX2, EIF2AK4, EIF3J, EIF4E2, EIF4EBP1, EIF5AL1, ELAVL1, ELOF1, ELP4, EPC2, ESCO2, FAAP100, FANCF, FANCM, FBXW11, FMO1, FOSL1, FOXL2, FRG1, G2E3,
GATAD2A, GLRX3, GOLGA6L10, GOLGA6L6, GOLGA8N, GON4L, GOT2, GPR61, GPX2, GTF2H2, GTF3C3, GTSE1, H2BC15, H3-3B, H3-5, HBS1L, HNRNPA2B1, HNRNPH3, HSBP1, HSD11B1L, IMPDH1, INO80B, INTS12, ITGAV, ITGB5,
JTB, KEAP1, KIF18B, KIF20B, KMT2A, KPNA6, LARP1, LCE1E, LCMT1, LCN10, LDB1, LIN54, LLPH, LRWD1, LSM10, LTB4R2, LUC7L2, MAEA, MAP2K7, MAP3K7, MAPRE1, MARCHF6, MARCHF9, MATR3, MED24,
MED25, MEIOC, MEN1, MEX3A, MGAT1, MIDN, MIMS1, MINDY2, MMP17, MOK, MRM2, MRPL46, MSL1, MT2A, MTRNR2L1, MZT2A, NAGLU, NEK1, NEMF, NISCH, NKX2-5, NPIPA5, NPIPB5, NPM3, NT5C3B,
NUFIP1, NUP58, NXT1, OGA, OGFOD1, OGFR, OPA1, OR4N2, OVGP1, PACS1, PALB2, PCNX3, PDCD6IP, PDE12, PDS5A, PFDN4, PIK3CA, PIK3R1, PLEKHN1, POLE3, POLQ, PPME1, PPP1R14B, PPP2R2A, PPP4R3A,
PRAMEF5, PRKAR1A, PRODH, PRPF39, PSAT1, PTMA, PYURF, QRICH1, RAB7A, RAD1, RAD54L2, RANBP1, RASA4, RBM27, RBM4, RBM5, RBSN, RBX1, RELA, RFFL, RHPN1, RILPL2, RNF31, RPL35A, RPP25L,
RPUSD3, RRAGA, SAP130, SCNM1, SCRN2, SET, SGPP1, SLBP, SLC2A1, SLC35G6, SLC38A2, SLC4A1AP, SLC4A5, SLX9, SMCHD1, SMUG1, SNRPA, SNRPB2, SP2, SPAG5, SPDYE1, SPTSSA, SRD5A3, SREK1, STUB1,
TBC1D3F, TEPSIN, TFAP4, TFPT, TGFBRAP1, TIPARP, TIPRL, TM7SF2, TNPO1, TOMM70, TRAF2, TRAF3, TRIP13, TRNAU1AP, TSC22D2, TSSK4, TTC14, TUBA1A, TUBD1, TWF1, TXNDC9, TYW1B, UBE2J2, UBE2O, UCHL5,
UPF3A, USE1, USH1G, USP17L5, USP19, VAC14, VDAC1, VPS16, VPS4B, VPS54, WASHC3, WBP1L, WDR48, WDR54, WWTR1, XRCC1, YJEFN3, YTHDF2, ZC3HC1, ZFP36L1, ZGRF1, ZNF24, ZNF335, ZNF511, ZNRD2
